Disease: Antley-Bixler syndrome with disordered steroidogenesis
Species: Danio rerio
Database: Alliance of Genome Resources disease annotations
Description: An Antley-Bixler syndrome that is characterized at birth or prenatally by malformations and deformities affecting the majority of the skeleton and other areas of the body with autosomal recessive inheritance of the FGFR2 gene.
Identifier: DOID:0050462
Synonyms: ABS1; Antley-Bixler syndrome, autosomal dominant; Antley-Bixler syndrome like phenotype with disordered steroidogenesis; Antley-Bixler Syndrome with Genital Anomalies and Disordered Steroidogenesis; Congenital Adrenal Hyperplasia Due To Apparent Combined P450c17 and P450c21 Deficiency; POR deficiency
Parent terms: is a autosomal recessive disease; is a Antley-Bixler syndrome; is a Urogenital Abnormalities
Evidence codes: IEA electronic annotation

Associated genes (2):
- porb (P450 (cytochrome) oxidoreductase b): implicated via orthology, IEA based on POR (Hsa)
- pora (P450 (cytochrome) oxidoreductase a): implicated via orthology, IEA based on POR (Hsa)
